tRNA wobble uridine modification
Nakaseomyces glabratus CBS 138, Gene Ontology annotations

The process in which a uridine at position 34 of a tRNA is post-transcriptionally modified. The wobble nucleoside of the tRNA sequence  (position 34) corresponds to the first position of the anticodon.

Identifier: GO:0002098
Parent terms: is a tRNA wobble base modification
Child terms with annotated genes: tRNA wobble position uridine thiolation (1); tRNA wobble base 5-methoxycarbonylmethyl-2-thiouridinylation (3)
Aspect: biological process
Evidence codes: IEA electronic annotation

Genes annotated directly (3):
- CAGL0H07865g: acts upstream of or within, IEA
- CAGL0L04026g: acts upstream of or within, IEA
- CAGL0M13431g: acts upstream of or within, IEA

Further genes annotated to more specific terms (4):
- CAGL0H03817g
- CAGL0H05093g
- CAGL0H05863g
- CAGL0M06369g
